Organism: Homo sapiens
Source: DisGeNET, curated associations
Class: Disease or Syndrome

Associated genes (23):
- HLA-B (major histocompatibility complex, class I, B): score 0.32; CTD; 2 papers
- IFNG (interferon gamma): score 0.31; CTD; 1 papers
- TNF (tumor necrosis factor): score 0.31; CTD; 1 papers
- ALOX5 (arachidonate 5-lipoxygenase): score 0.30; CTD; 1 papers
- APOA1 (apolipoprotein A1): score 0.30; CTD; 1 papers
- APOC2 (apolipoprotein C2): score 0.30; CTD; 1 papers
- APOC3 (apolipoprotein C3): score 0.30; CTD; 1 papers
- C4B (complement C4B (Chido/Rodgers blood group)): score 0.30; CTD; 1 papers
- CYP1A1 (cytochrome P450 family 1 subfamily A member 1): score 0.30; CTD; 1 papers
- CYP2E1 (cytochrome P450 family 2 subfamily E member 1): score 0.30; CTD; 1 papers
- FCER1A (Fc epsilon receptor Ia): score 0.30; CTD; 1 papers
- HLA-DPB1 (major histocompatibility complex, class II, DP beta 1): score 0.30; CTD; 1 papers
- HLA-DQB1 (major histocompatibility complex, class II, DQ beta 1): score 0.30; CTD; 1 papers
- IL2 (interleukin 2): score 0.30; CTD; 1 papers
- IL4 (interleukin 4): score 0.30; CTD; 1 papers
- IL17A (interleukin 17A): score 0.30; CTD; 1 papers
- IL18 (interleukin 18): score 0.30; CTD; 1 papers
- KNG1 (kininogen 1): score 0.30; CTD; 2 papers
- MPO (myeloperoxidase): score 0.30; CTD; 1 papers
- MTHFR (methylenetetrahydrofolate reductase): score 0.30; CTD; 1 papers
- RELA (RELA proto-oncogene, NF-kB subunit): score 0.30; CTD; 1 papers
- TAC1 (tachykinin precursor 1): score 0.30; CTD; 1 papers
- TTR (transthyretin): score 0.30; CTD; 1 papers

Disease: Drug Eruptions
UMLS: C0011609
